Nuclear events mediated by NFE2L2
Rattus norvegicus, Reactome, Enrichment Map gene sets

Identifier: 10186481
Note: members projected from human orthologs

Genes (46):
Adrm1 Btrc Crebbp Cul1 Ep300 Gsk3b Nfe2l2 Prdx1 Psma1 Psma2 Psma3 Psma4 Psma5 Psma6 Psma7 Psmb1 Psmb2 Psmb3 Psmb4 Psmb5 Psmb6 Psmb6l1 Psmb7 Psmc1 Psmc2
Psmc3 Psmc4 Psmc5 Psmc6 Psmd1 Psmd11 Psmd12 Psmd13 Psmd14 Psmd2 Psmd3 Psmd6 Psmd7 Psmd8 Rbx1 Rps27a Skp1 Srxn1 Ubb Ubbl1 Ubc
